# CAFFEIC ACID

Organism: Homo sapiens
Source: DGIdb

Targets (4):
- EHMT2 (euchromatic histone lysine methyltransferase 2): DTC
- KDM4E (lysine demethylase 4E): DTC
- HSD17B10 (hydroxysteroid 17-beta dehydrogenase 10): DTC
- GAA (alpha glucosidase): DTC
